positive regulation of receptor internalization
Homo sapiens, miEAA, miRPathDB GO Biological process mature

microRNAs (3):
- hsa-miR-203a-3p
- hsa-miR-491-5p
- hsa-miR-6875-5p
